# cep19

Organism: Danio rerio
Source: FishEnrichr library GO Biological Process 2018
Set type: genes annotated to a Gene Ontology biological process

Genes (53):
- LOC101885127 (acidic leucine-rich nuclear phosphoprotein 32 family member B)
- gabarapa (GABA type A receptor-associated protein a)
- yap1 (Yes1 associated transcriptional regulator)
- ttc8 (tetratricopeptide repeat domain 8)
- cenpw (centromere protein W)
- desma (desmin a)
- inpp5b (inositol polyphosphate-5-phosphatase B)
- cetn4 (centrin 4)
- tp53inp2a (tumor protein p53 inducible nuclear protein 2a)
- enpp2 (ectonucleotide pyrophosphatase/phosphodiesterase 2)
- cxcr4a (C-X-C motif chemokine receptor 4a)
- dynlt5 (dynein light chain Tctex-type family member 5)
- dnajb6b (DnaJ heat shock protein family (Hsp40) member B6b)
- chrnd (cholinergic receptor nicotinic delta subunit)
- atr (ATR checkpoint kinase)
- cnga2a (cyclic nucleotide gated channel subunit alpha 2a)
- tmem17 (transmembrane protein 17)
- vangl2 (VANGL planar cell polarity protein 2)
- si:dkey-187j14
- nsfl1c (NSFL1 (p97) cofactor (p47))
- mapre1a (microtubule-associated protein, RP/EB family, member 1a)
- dzip1l (DAZ interacting zinc finger protein 1 like)
- atg101 (autophagy related 101)
- mis12 (MIS12 kinetochore complex component)
- ift122 (intraflagellar transport 122 homolog (Chlamydomonas))
- mef2aa (myocyte enhancer factor 2aa)
- si:ch211-161h7
- agbl5 (AGBL carboxypeptidase 5)
- tp53inp1 (tumor protein p53 inducible nuclear protein 1)
- dld (deltaD)
- zgc:162239 (zgc:162239)
- mapre1b (microtubule-associated protein, RP/EB family, member 1b)
- b9d1 (B9 domain containing 1)
- npm3 (nucleophosmin/nucleoplasmin, 3)
- edc3 (enhancer of mRNA decapping 3 homolog (S. cerevisiae))
- gabarapb (GABA type A receptor-associated protein b)
- atxn2l (ataxin 2 like)
- inpp5e (inositol polyphosphate-5-phosphatase E)
- ttc4 (tetratricopeptide repeat domain 4)
- wtip (WT1 interacting protein)
- emc6 (ER membrane protein complex subunit 6)
- cenpf (centromere protein F)
- rsph9 (radial spoke head component 9)
- cpap (centrosome assembly and centriole elongation protein)
- dnaaf4 (dynein axonemal assembly factor 4)
- fgf4 (fibroblast growth factor 4)
- mcrs1 (microspherule protein 1)
- sirt2 (sirtuin 2 (silent mating type information regulation 2, homolog) 2 (S. cerevisiae))
- b9d2 (B9 domain containing 2)
- macir (macrophage immunometabolism regulator)
- dnaaf11 (dynein axonemal assembly factor 11)
- si:dkey-202b22
- unc119a1 (unc-119 lipid binding chaperone a1)
